# lipid phosphorylation (GO:0046834)

Organism: Mus musculus
Source: miEAA, GO Annotations indirect mature

microRNAs (28):
- mmu-miR-5125
- mmu-miR-1896
- mmu-miR-292a-3p
- mmu-miR-466i-5p
- mmu-miR-466k
- mmu-miR-290a-3p
- mmu-miR-15a-5p
- mmu-miR-3470b
- mmu-miR-129-5p
- mmu-miR-5123
- mmu-miR-1971
- mmu-miR-3087-3p
- mmu-miR-409-5p
- mmu-miR-212-5p
- mmu-miR-1946a
- mmu-miR-5127
- mmu-miR-340-5p
- mmu-miR-150-5p
- mmu-miR-1981-5p
- mmu-miR-3097-5p
- mmu-miR-17-5p
- mmu-miR-105
- mmu-miR-26a-5p
- mmu-miR-3110-5p
- mmu-miR-467a-5p
- mmu-miR-466l-5p
- mmu-miR-1903
- mmu-miR-466d-5p
